microRNA set: negative regulation of muscle cell apoptotic process
Species: Mus musculus
Database: miEAA, miRPathDB GO Biological process mature

microRNAs (3):
- mmu-miR-1a-3p
- mmu-miR-206-3p
- mmu-miR-222-3p
